Phenotype: meiotic cytoplasmic streaming defective
Species: Caenorhabditis elegans
Database: WormBase phenotype annotations
Description: The directed movement of substances (such as macromolecules, small molecules, ions) into, out of, or within the cytoplasm of a cell undergoing meiosis is impaired.
Identifier: WBPhenotype:0002611
Parent terms: is a cytoplasmic streaming defective; is a meiotic cytoplasmic streaming phenotype

Genes whose perturbation gives this phenotype (5):
- ret-1 (Reticulon-like protein): (RNAi) WBPaper00050908
- tcc-1 (Ribosome-binding protein 1): (RNAi) WBPaper00050908
- unc-116 (Kinesin heavy chain): (RNAi) WBPaper00050908
- yop-1 (Receptor expression-enhancing protein): (RNAi) WBPaper00050908
- ZC262.7 (Kinesin motor domain-containing protein): (RNAi) WBPaper00050908
